anaphase-promoting complex-dependent catabolic process
Gallus gallus, Gene Ontology annotations

The chemical reactions and pathways resulting in the breakdown of a protein or peptide by hydrolysis of its peptide bonds, initiated by the covalent attachment of ubiquitin, with ubiquitin-protein ligation catalyzed by the anaphase-promoting complex, and mediated by the proteasome.

Identifier: GO:0031145
Synonyms: anaphase-promoting complex-dependent proteasomal ubiquitin-dependent protein breakdown; anaphase-promoting complex-dependent proteasomal ubiquitin-dependent protein catabolic process; anaphase-promoting complex-dependent proteasomal ubiquitin-dependent protein catabolism; anaphase-promoting complex-dependent proteasomal ubiquitin-dependent protein degradation; APC-dependent proteasomal ubiquitin-dependent protein catabolic process; APC-dependent proteasomal ubiquitin-dependent protein catabolism
Parent terms: is a proteasome-mediated ubiquitin-dependent protein catabolic process
Aspect: biological process
Evidence codes: IBA biological aspect of ancestor; IEA electronic annotation; ISS sequence or structural similarity

Genes annotated directly (4):
- ANAPC5 (anaphase promoting complex subunit 5): involved in, IBA; IEA; ISS
- CDC20B (cell division cycle 20B): involved in, IBA
- ANAPC10 (anaphase promoting complex subunit 10): involved in, IEA; IBA
- ANAPC4 (anaphase promoting complex subunit 4): involved in, IEA; IBA

Genes annotated directly: involved in, IBA; IEA (5):
ANAPC1, CDC16, CDC23, CDC27, FZR1

Genes annotated directly: involved in, IEA (5):
ANAPC16, ANAPC2, ANAPC7, CDC26, FBXO31
